Disease: congenital hydrocephalus 1
Species: Drosophila melanogaster
Database: Alliance of Genome Resources disease annotations
Description: A congenital hydrocephalus that has material basis in homozygous mutation in the CCDC88C gene on chromosome 14q32.
Identifier: DOID:0070682
Synonyms: HYC1; nonsyndromic hydrocephalus, autosomal recessive 1
Parent terms: is a autosomal recessive disease; is a congenital hydrocephalus
Evidence codes: IEA electronic annotation

Associated genes (1):
- Girdin (girdin): implicated via orthology, IEA based on CCDC88C (Hsa)
